Set: VIP+ SLC7A6OS+ Layer 1-6 GABAergic Neuron CL0000617
Species: Homo sapiens
Database: Enrichr library Azimuth Cell Types 2021
Set type: marker genes of a cell type
Resource: https://azimuth.hubmapconsortium.org/

Genes (10):
DYNAP FREM2 LINC01539 PBX3 PCP4 PDLIM5 RASGRF2 SLC7A6OS TP53I11 VIP
